Organism: Homo sapiens
Source: Gene Ontology annotations
Aspect: biological process
Evidence codes: IEA electronic annotation; NAS non-traceable author statement

Genes annotated directly (4):
- CHRM1 (cholinergic receptor muscarinic 1): involved in, IEA
- CHRM3 (cholinergic receptor muscarinic 3): involved in, IEA
- SLC4A9 (solute carrier family 4 member 9): involved in, IEA
- STATH (statherin): involved in, NAS PMID:1718282

GO term: saliva secretion
The regulated release of saliva from the salivary glands. In man, the saliva is a turbid and slightly viscous fluid, generally of an alkaline reaction, and is secreted by the parotid, submaxillary, and sublingual glands. In the mouth the saliva is mixed with the secretion from the buccal glands. In man and many animals, saliva is an important digestive fluid on account of the presence of the peculiar enzyme, ptyalin.
Identifier: GO:0046541
Synonyms: salivation
Parent terms: is a body fluid secretion; is a digestive system process; is a secretion by tissue
